positive regulation of stress fiber assembly
Gallus gallus, Gene Ontology annotations

Any process that activates or increases the frequency, rate or extent of the assembly of a stress fiber, a bundle of microfilaments and other proteins found in fibroblasts.

Identifier: GO:0051496
Synonyms: up-regulation of stress fiber formation
Parent terms: is a positive regulation of actin filament bundle assembly; is a regulation of stress fiber assembly
Regulates: positively regulates stress fiber assembly
Aspect: biological process
Evidence codes: IBA biological aspect of ancestor; IEA electronic annotation; ISS sequence or structural similarity

Genes annotated directly (1):
- TGFBR2 (transforming growth factor beta receptor 2): involved in, ISS PMID:12589747

Genes annotated directly: involved in, IEA (22):
- ABL1 (ABL proto-oncogene 1, non-receptor tyrosine kinase)
- APOA1 (apolipoprotein AI)
- BAG4 (BAG cochaperone 4)
- CARMIL1 (capping protein regulator and myosin 1 linker 1)
- CCDC88A (coiled-coil domain containing 88A)
- CDC42 (cell division cycle 42)
- EPHA1 (EPH receptor A1)
- FERMT2 (fermitin family member 2)
- GPR65 (G protein-coupled receptor 65)
- ITGB1BP1 (integrin subunit beta 1 binding protein 1)
- MYOC (myocilin)
- NF2 (neurofibromin 2)
- NRP1 (neuropilin 1)
- PAK1 (p21 (RAC1) activated kinase 1)
- RAC1 (ras-related C3 botulinum toxin substrate 1 (rho family, small GTP binding protein Rac1))
- RAPGEF3 (Rap guanine nucleotide exchange factor 3)
- RGCC (regulator of cell cycle)
- RHOC (ras homolog family member C)
- ROCK2 (Rho associated coiled-coil containing protein kinase 2)
- SERPINF2 (serpin family F member 2)
- SH3PXD2B (SH3 and PX domains 2B)
- TGFB3 (transforming growth factor beta 3)

Genes annotated directly: involved in, IBA; IEA (6):
PFN2, FHOD1, ARHGEF10, ARHGEF10L, PPM1E, PPM1F

Genes annotated directly: involved in, IBA (4):
- FHOD3 (formin homology 2 domain containing 3)
- TESK1 (testis associated actin remodelling kinase 1)
- LIMK1 (LIM domain kinase 1)
- PFN3 (profilin 3)
